Hypoplasia of the ulna
Homo sapiens, Human Phenotype Ontology gene annotations

Underdevelopment of the ulna.

Identifier: HP:0003022
Synonyms: Hypoplastic ulna; Short ulna; Short ulnae; Ulnar hypoplasia; Underdeveloped inner large forearm bone; Underdeveloped ulna
Parent terms: is a Aplasia/Hypoplasia of the ulna; is a Forearm undergrowth
Child terms with annotated genes: Distal ulnar hypoplasia (1); Bilateral ulnar hypoplasia (1)

Genes with this phenotype in their diseases (55):
- FANCD2 (FA complementation group D2): Fanconi anemia (ORPHA:84, occasional)
- SHOX (SHOX homeobox): Leri-Weill dyschondrosteosis (OMIM:127300); Langer mesomelic dysplasia (OMIM:249700); Léri-Weill dyschondrosteosis (ORPHA:240, very frequent)
- SLX4 (SLX4 structure-specific endonuclease subunit): Fanconi anemia (ORPHA:84, occasional)
- RPL26 (ribosomal protein L26): Diamond-Blackfan anemia 11 (OMIM:614900, 1/1)
- VPS35L (VPS35 endosomal protein sorting factor like): Ritscher-Schinzel syndrome 3 (OMIM:619135, 1/1)
- FANCM (FA complementation group M): Fanconi anemia (ORPHA:84, occasional)
- NOG (noggin): multiple synostoses syndrome 1 (OMIM:186500, 1/5)
- RAD51 (RAD51 recombinase): Fanconi anemia (ORPHA:84, occasional)
- SALL4 (spalt like transcription factor 4): IVIC syndrome (OMIM:147750, 4/26); Duane-radial ray syndrome (OMIM:607323, 4/4); Acro-renal-ocular syndrome (ORPHA:959, frequent)
- COL2A1 (collagen type II alpha 1 chain): spondyloperipheral dysplasia (OMIM:271700); Spondyloperipheral dysplasia-short ulna syndrome (ORPHA:1856, frequent)
- FANCI (FA complementation group I): Fanconi anemia (ORPHA:84, occasional)
- CCDC8 (coiled-coil domain containing 8 subunit of 3M complex): 3M syndrome (ORPHA:2616, frequent)
- PALB2 (partner and localizer of BRCA2): Fanconi anemia (ORPHA:84, occasional)
- XRCC2 (X-ray repair cross complementing 2): Fanconi anemia (ORPHA:84, occasional)
- APC (APC regulator of Wnt signaling pathway): Cenani-Lenz syndrome (ORPHA:3258, frequent)
- TBC1D32 (TBC1 domain family member 32): Alsahan-Harris syndrome (OMIM:621307, 1/2)
- GDF5 (growth differentiation factor 5): acromesomelic dysplasia 2A (OMIM:200700); Brachydactyly type A1 (ORPHA:93388, occasional); acromesomelic dysplasia, Hunter-Thompson type (OMIM:201250)
- BRCA2 (BRCA2 DNA repair associated): Fanconi anemia (ORPHA:84, occasional)
- FANCL (FA complementation group L): Fanconi anemia (ORPHA:84, occasional)
- LRP4 (LDL receptor related protein 4): Cenani-Lenz syndrome (ORPHA:3258, frequent); Cenani-Lenz syndactyly syndrome (OMIM:212780, 7/12)
- OBSL1 (obscurin like cytoskeletal adaptor 1): 3M syndrome (ORPHA:2616, frequent)
- PIGT (phosphatidylinositol glycan anchor biosynthesis class T): multiple congenital anomalies-hypotonia-seizures syndrome 3 (OMIM:615398)
- PDE4D (phosphodiesterase 4D): Acrodysostosis (ORPHA:950, frequent)
- FANCE (FA complementation group E): Fanconi anemia (ORPHA:84, occasional)
- FANCG (FA complementation group G): Fanconi anemia (ORPHA:84, occasional)
- CHD7 (chromodomain helicase DNA binding protein 7): CHARGE syndrome (OMIM:214800, 1/3)
- B2M (beta-2-microglobulin): hypoproteinemia, hypercatabolic (OMIM:241600)
- ERCC4 (ERCC excision repair 4, endonuclease catalytic subunit): Fanconi anemia (ORPHA:84, occasional)
- BRIP1 (BRCA1 interacting DNA helicase 1): Fanconi anemia (ORPHA:84, occasional)
- FANCA (FA complementation group A): Fanconi anemia (ORPHA:84, occasional)
- EXOC6B (exocyst complex component 6B): spondyloepimetaphyseal dysplasia with joint laxity, type 3 (OMIM:618395)
- ESCO2 (establishment of sister chromatid cohesion N-acetyltransferase 2): Roberts-SC phocomelia syndrome (OMIM:268300, 4/8)
- TBX3 (T-box transcription factor 3): ulnar-mammary syndrome (OMIM:181450)
- FANCF (FA complementation group F): Fanconi anemia (ORPHA:84, occasional)
- FANCC (FA complementation group C): Fanconi anemia (ORPHA:84, occasional)
- BRCA1 (BRCA1 DNA repair associated): Fanconi anemia (ORPHA:84, occasional)
- CUL7 (cullin 7): 3M syndrome (ORPHA:2616, frequent)
- RAD51C (RAD51 paralog C): Fanconi anemia (ORPHA:84, occasional)
- CHST3 (carbohydrate sulfotransferase 3): spondyloepiphyseal dysplasia with congenital joint dislocations (OMIM:143095)
- GSC (goosecoid homeobox): short stature-auditory canal atresia-mandibular hypoplasia-skeletal anomalies syndrome (OMIM:602471, 2/4)
- FANCB (FA complementation group B): Fanconi anemia (ORPHA:84, occasional)
- FAAP100 (FA core complex associated protein 100): Fanconi anemia (ORPHA:84, occasional)
- MAD2L2 (mitotic arrest deficient 2 like 2): Fanconi anemia (ORPHA:84, occasional)
- TBX5 (T-box transcription factor 5): Holt-Oram syndrome (OMIM:142900, 25/82)
- RECQL4 (RecQ like helicase 4): Baller-Gerold syndrome (OMIM:218600)
- RBM8A (RNA binding motif protein 8A): thrombocytopenia-absent radius syndrome (OMIM:274000, 4/26)
- FGFR2 (fibroblast growth factor receptor 2): LADD syndrome 1 (OMIM:149730)
- BMPR1B (bone morphogenetic protein receptor type 1B): Brachydactyly type A1 (ORPHA:93388, occasional); acromesomelic dysplasia 3 (OMIM:609441, 1/1)
- RFWD3 (ring finger and WD repeat domain 3): Fanconi anemia (ORPHA:84, occasional)
- JAG1 (jagged canonical Notch ligand 1): Alagille syndrome due to a JAG1 point mutation (OMIM:118450)
- DYNC2H1 (dynein cytoplasmic 2 heavy chain 1): asphyxiating thoracic dystrophy 3 (OMIM:613091, occasional)
- DHODH (dihydroorotate dehydrogenase (quinone)): postaxial acrofacial dysostosis (OMIM:263750); Postaxial acrofacial dysostosis (ORPHA:246, very frequent)
- PRKAR1A (protein kinase cAMP-dependent type I regulatory subunit alpha): Acrodysostosis (ORPHA:950, frequent)
- IHH (Indian hedgehog signaling molecule): Brachydactyly type A1 (ORPHA:93388, occasional); acrocapitofemoral dysplasia (OMIM:607778)
- UBE2T (ubiquitin conjugating enzyme E2 T): Fanconi anemia (ORPHA:84, occasional)

Further genes annotated to more specific terms (2):
ROR2, SCARF2
